# Amrinone

Organism: Homo sapiens
Source: Probes & Drugs

Targets (38):
- ADRA2B (adrenoceptor alpha 2B): biochemical pActivity 5.64
- ALDH1A1 (aldehyde dehydrogenase 1 family member A1): biochemical pActivity 4.75
- ALOX12 (arachidonate 12-lipoxygenase, 12S type): biochemical pActivity 4.75
- ALOX15 (arachidonate 15-lipoxygenase): biochemical pActivity 4.93
- AMPC: biochemical pActivity 4.35
- AURKB (aurora kinase B): biochemical pActivity 4.23
- BLM (BLM RecQ like helicase): biochemical pActivity 4.65
- CASP1 (caspase 1): biochemical pActivity 4.55
- CYP1A2 (cytochrome P450 family 1 subfamily A member 2): biochemical pActivity 4.8
- CYP2C19 (cytochrome P450 family 2 subfamily C member 19): biochemical pActivity 5.3
- CYP2C9 (cytochrome P450 family 2 subfamily C member 9): biochemical pActivity 4.9
- CYP2D6 (cytochrome P450 family 2 subfamily D member 6 (gene/pseudogene)): biochemical pActivity 4.9
- CYP3A4 (cytochrome P450 family 3 subfamily A member 4): biochemical pActivity 5.5
- FBXO3 (F-box protein 3): biochemical pActivity 5.45
- FFP: biochemical pActivity 5.04
- GLA (galactosidase alpha): biochemical pActivity 5.9
- HIF1A (hypoxia inducible factor 1 subunit alpha): biochemical pActivity 5.4
- HPGD (15-hydroxyprostaglandin dehydrogenase): biochemical pActivity 4.88
- HSD17B10 (hydroxysteroid 17-beta dehydrogenase 10): biochemical pActivity 5.45
- HTT (huntingtin): biochemical pActivity 6.3
- INCENP (inner centromere protein): biochemical pActivity 4.23
- KDM4E (lysine demethylase 4E): biochemical pActivity 4.8
- KMT2A (lysine methyltransferase 2A): biochemical pActivity 4.62
- LMNA (lamin A/C): biochemical pActivity 6.5
- MAPT (microtubule associated protein tau): biochemical pActivity 5.35
- MEN1 (menin 1): biochemical pActivity 4.62
- PDE3A (phosphodiesterase 3A): biochemical pActivity 4.46
- PDE3B (phosphodiesterase 3B): biochemical pActivity 4.46
- PDE4A (phosphodiesterase 4A): inhibitor; biochemical pActivity 4.39
- PDE4B (phosphodiesterase 4B): inhibitor; biochemical pActivity 4.39
- PDE4C (phosphodiesterase 4C): inhibitor; biochemical pActivity 4.39
- PDE4D (phosphodiesterase 4D): inhibitor; biochemical pActivity 4.39
- RECQL (RecQ like helicase): biochemical pActivity 4.6
- RORC (RAR related orphan receptor C): biochemical pActivity 4.5
- TGR: biochemical pActivity 4.4
- THRB (thyroid hormone receptor beta): biochemical pActivity 4.7
- TNF (tumor necrosis factor): inhibitor
- TTK (TTK protein kinase): biochemical pActivity 4.09
